Curated Gene Ontology annotations of one organism
Evidence codes: ISS sequence or structural similarity

mitochondrial inner membrane (cellular component, GO:0005743)
- mt-cyb (Cytochrome b): located in, ISS

Organism: Hypsophrys nicaraguensis
